Organism: Mus musculus
Source: Mouse Genome Informatics, Mammalian Phenotype annotations of single-gene genotypes

Genes whose perturbation gives this phenotype (6):
- Agt (angiotensinogen): Agt<tm1Afu>/Agt<tm1Afu> PMID:9507198
- Bbs10 (Bardet-Biedl syndrome 10): Bbs10<tm1.2Vmar>/Bbs10<tm1.2Vmar> PMID:26273430
- Grn (granulin): Grn<tm1.1Aidi>/Grn<tm1.1Aidi> PMID:30271659
- Nos2 (nitric oxide synthase 2, inducible): Nos2<tm1Lau>/Nos2<tm1Lau> PMID:15971084
- Vav2 (vav guanine nucleotide exchange factor 2): Vav2<tm1Tnr>/Vav2<tm1Tnr> PMID:17202406
- Vav3 (vav guanine nucleotide exchange factor 3): Vav3<tm1Xrb>/Vav3<tm1Xrb> PMID:16767097

Phenotype: increased circulating antidiuretic hormone level
greater than the normal concentration of the peptide hormone in the blood that is normally released by the neurohypophysis to control water metabolism and balance by regulating water loss; it also contracts smooth muscle
Identifier: MP:0005610
Synonyms: increased circulating level of ADH; increased circulating level of antidiuretic hormone; increased circulating level of AVP; increased circulating level of vasopressin
Parent terms: is a abnormal circulating antidiuretic hormone level; is a increased circulating hormone level
